# vacuole fission

Organism: Schizosaccharomyces pombe
Source: Gene Ontology annotations
Aspect: biological process
Evidence codes: IMP mutant phenotype

The division of a vacuole within a cell to form two or more separate vacuoles.

Genes annotated directly (1):
- dnm1 (dynamin-related GTPase Dnm1): involved in, IMP PMID:19643199

Identifier: GO:0140572
Parent terms: is a organelle fission
